# cholesterol homeostasis (GO:0042632)

Organism: Homo sapiens
Source: miEAA, GO Annotations indirect mature

microRNAs (1202):
hsa-let-7a-3p, hsa-let-7a-5p, hsa-let-7b-3p, hsa-let-7b-5p, hsa-let-7c-5p, hsa-let-7e-5p, hsa-let-7f-1-3p, hsa-let-7f-2-3p, hsa-miR-1-3p, hsa-miR-1-5p, hsa-miR-100-3p, hsa-miR-100-5p, hsa-miR-101-3p, hsa-miR-103a-3p, hsa-miR-106a-3p, hsa-miR-106a-5p, hsa-miR-106b-5p, hsa-miR-107, hsa-miR-10a-5p, hsa-miR-10b-3p, hsa-miR-10b-5p, hsa-miR-1178-3p, hsa-miR-1178-5p, hsa-miR-1179, hsa-miR-1182,
hsa-miR-1183, hsa-miR-1185-1-3p, hsa-miR-1185-2-3p, hsa-miR-1197, hsa-miR-1206, hsa-miR-1207-5p, hsa-miR-1208, hsa-miR-122-3p, hsa-miR-122-5p, hsa-miR-1224-3p, hsa-miR-1226-3p, hsa-miR-1227-5p, hsa-miR-1228-3p, hsa-miR-1229-5p, hsa-miR-1234-3p, hsa-miR-1236-3p, hsa-miR-1237-3p, hsa-miR-1238-3p, hsa-miR-1238-5p, hsa-miR-124-3p, hsa-miR-1246, hsa-miR-1247-3p, hsa-miR-1248, hsa-miR-1249-5p, hsa-miR-1250-3p,
hsa-miR-1252-3p, hsa-miR-1252-5p, hsa-miR-125a-3p, hsa-miR-125a-5p, hsa-miR-125b-5p, hsa-miR-126-3p, hsa-miR-1261, hsa-miR-1266-3p, hsa-miR-1267, hsa-miR-127-3p, hsa-miR-127-5p, hsa-miR-1270, hsa-miR-1271-5p, hsa-miR-1273h-3p, hsa-miR-1273h-5p, hsa-miR-1275, hsa-miR-1277-3p, hsa-miR-1277-5p, hsa-miR-128-1-5p, hsa-miR-128-2-5p, hsa-miR-128-3p, hsa-miR-1281, hsa-miR-1283, hsa-miR-1284, hsa-miR-1285-3p,
hsa-miR-1286, hsa-miR-1288-5p, hsa-miR-1289, hsa-miR-129-5p, hsa-miR-1290, hsa-miR-1292-3p, hsa-miR-1295b-5p, hsa-miR-1296-5p, hsa-miR-1303, hsa-miR-1304-3p, hsa-miR-1305, hsa-miR-1306-5p, hsa-miR-1307-3p, hsa-miR-130a-3p, hsa-miR-130b-3p, hsa-miR-130b-5p, hsa-miR-132-3p, hsa-miR-1321, hsa-miR-1323, hsa-miR-1324, hsa-miR-133a-3p, hsa-miR-133b, hsa-miR-134-3p, hsa-miR-1343-3p, hsa-miR-1343-5p,
hsa-miR-135a-5p, hsa-miR-135b-3p, hsa-miR-135b-5p, hsa-miR-136-5p, hsa-miR-137-3p, hsa-miR-138-2-3p, hsa-miR-138-5p, hsa-miR-140-5p, hsa-miR-142-5p, hsa-miR-143-3p, hsa-miR-143-5p, hsa-miR-144-3p, hsa-miR-145-3p, hsa-miR-1468-3p, hsa-miR-1470, hsa-miR-148a-3p, hsa-miR-148a-5p, hsa-miR-148b-3p, hsa-miR-149-3p, hsa-miR-149-5p, hsa-miR-150-5p, hsa-miR-151a-3p, hsa-miR-152-3p, hsa-miR-153-5p, hsa-miR-1538,
hsa-miR-154-3p, hsa-miR-155-3p, hsa-miR-155-5p, hsa-miR-1587, hsa-miR-15a-3p, hsa-miR-15a-5p, hsa-miR-15b-5p, hsa-miR-16-5p, hsa-miR-17-3p, hsa-miR-17-5p, hsa-miR-181a-2-3p, hsa-miR-181a-5p, hsa-miR-181b-2-3p, hsa-miR-181b-3p, hsa-miR-181b-5p, hsa-miR-181c-5p, hsa-miR-181d-3p, hsa-miR-181d-5p, hsa-miR-1827, hsa-miR-183-5p, hsa-miR-184, hsa-miR-185-3p, hsa-miR-185-5p, hsa-miR-186-3p, hsa-miR-186-5p,
hsa-miR-187-5p, hsa-miR-18a-5p, hsa-miR-18b-5p, hsa-miR-1908-5p, hsa-miR-1909-3p, hsa-miR-190a-3p, hsa-miR-1910-3p, hsa-miR-1911-3p, hsa-miR-1911-5p, hsa-miR-1912-3p, hsa-miR-1913, hsa-miR-1915-3p, hsa-miR-192-5p, hsa-miR-193a-3p, hsa-miR-193a-5p, hsa-miR-193b-3p, hsa-miR-194-3p, hsa-miR-194-5p, hsa-miR-195-5p, hsa-miR-196a-3p, hsa-miR-196a-5p, hsa-miR-197-3p, hsa-miR-197-5p, hsa-miR-1972, hsa-miR-1976,
hsa-miR-199a-3p, hsa-miR-199a-5p, hsa-miR-199b-5p, hsa-miR-19a-3p, hsa-miR-19a-5p, hsa-miR-19b-1-5p, hsa-miR-19b-2-5p, hsa-miR-19b-3p, hsa-miR-200c-3p, hsa-miR-203a-3p, hsa-miR-203b-3p, hsa-miR-204-5p, hsa-miR-205-3p, hsa-miR-2053, hsa-miR-2054, hsa-miR-206, hsa-miR-208a-5p, hsa-miR-208b-5p, hsa-miR-20a-5p, hsa-miR-20b-5p, hsa-miR-210-3p, hsa-miR-210-5p, hsa-miR-211-5p, hsa-miR-2110, hsa-miR-2113,
hsa-miR-2116-3p, hsa-miR-2116-5p, hsa-miR-212-3p, hsa-miR-214-3p, hsa-miR-214-5p, hsa-miR-215-5p, hsa-miR-216a-3p, hsa-miR-216a-5p, hsa-miR-216b-5p, hsa-miR-217-5p, hsa-miR-218-1-3p, hsa-miR-218-5p, hsa-miR-219a-5p, hsa-miR-219b-3p, hsa-miR-22-3p, hsa-miR-221-3p, hsa-miR-223-3p, hsa-miR-223-5p, hsa-miR-2276-3p, hsa-miR-2277-3p, hsa-miR-2278, hsa-miR-2355-3p, hsa-miR-2392, hsa-miR-23a-3p, hsa-miR-23a-5p,
hsa-miR-23b-3p, hsa-miR-23b-5p, hsa-miR-24-1-5p, hsa-miR-24-3p, hsa-miR-2467-3p, hsa-miR-2467-5p, hsa-miR-25-3p, hsa-miR-25-5p, hsa-miR-2681-3p, hsa-miR-26a-5p, hsa-miR-26b-3p, hsa-miR-26b-5p, hsa-miR-27a-3p, hsa-miR-27a-5p, hsa-miR-27b-3p, hsa-miR-2861, hsa-miR-2909, hsa-miR-299-5p, hsa-miR-29a-3p, hsa-miR-29a-5p, hsa-miR-29b-2-5p, hsa-miR-29b-3p, hsa-miR-29c-3p, hsa-miR-300, hsa-miR-301a-3p,
hsa-miR-301b-3p, hsa-miR-302a-3p, hsa-miR-302a-5p, hsa-miR-302b-3p, hsa-miR-302b-5p, hsa-miR-302c-3p, hsa-miR-302d-3p, hsa-miR-302d-5p, hsa-miR-302e, hsa-miR-302f, hsa-miR-3074-3p, hsa-miR-3074-5p, hsa-miR-30a-3p, hsa-miR-30a-5p, hsa-miR-30b-3p, hsa-miR-30b-5p, hsa-miR-30c-1-3p, hsa-miR-30c-2-3p, hsa-miR-30c-5p, hsa-miR-30d-5p, hsa-miR-30e-5p, hsa-miR-31-5p, hsa-miR-3117-5p, hsa-miR-3120-3p, hsa-miR-3120-5p,
hsa-miR-3121-3p, hsa-miR-3121-5p, hsa-miR-3122, hsa-miR-3123, hsa-miR-3124-3p, hsa-miR-3125, hsa-miR-3126-5p, hsa-miR-3127-3p, hsa-miR-3129-3p, hsa-miR-3130-3p, hsa-miR-3132, hsa-miR-3133, hsa-miR-3135b, hsa-miR-3140-3p, hsa-miR-3144-3p, hsa-miR-3145-5p, hsa-miR-3148, hsa-miR-3150a-3p, hsa-miR-3150b-3p, hsa-miR-3151-5p, hsa-miR-3152-5p, hsa-miR-3153, hsa-miR-3154, hsa-miR-3155a, hsa-miR-3155b,
hsa-miR-3158-5p, hsa-miR-3160-3p, hsa-miR-3162-3p, hsa-miR-3165, hsa-miR-3166, hsa-miR-3167, hsa-miR-3171, hsa-miR-3174, hsa-miR-3175, hsa-miR-3176, hsa-miR-3178, hsa-miR-3179, hsa-miR-3180-5p, hsa-miR-3183, hsa-miR-3184-3p, hsa-miR-3187-3p, hsa-miR-3187-5p, hsa-miR-3188, hsa-miR-3190-3p, hsa-miR-3190-5p, hsa-miR-3191-5p, hsa-miR-3192-5p, hsa-miR-3194-3p, hsa-miR-3198, hsa-miR-32-3p,
hsa-miR-32-5p, hsa-miR-3200-5p, hsa-miR-3201, hsa-miR-3202, hsa-miR-320a-3p, hsa-miR-320b, hsa-miR-320c, hsa-miR-320d, hsa-miR-320e, hsa-miR-323a-3p, hsa-miR-324-3p, hsa-miR-324-5p, hsa-miR-328-5p, hsa-miR-330-3p, hsa-miR-331-3p, hsa-miR-335-3p, hsa-miR-335-5p, hsa-miR-338-5p, hsa-miR-339-5p, hsa-miR-33a-3p, hsa-miR-33a-5p, hsa-miR-33b-3p, hsa-miR-33b-5p, hsa-miR-342-3p, hsa-miR-345-3p,
hsa-miR-346, hsa-miR-34a-3p, hsa-miR-34a-5p, hsa-miR-34b-3p, hsa-miR-34b-5p, hsa-miR-34c-5p, hsa-miR-3605-5p, hsa-miR-3609, hsa-miR-3610, hsa-miR-3611, hsa-miR-3612, hsa-miR-3613-3p, hsa-miR-3613-5p, hsa-miR-3614-3p, hsa-miR-3614-5p, hsa-miR-3616-3p, hsa-miR-3617-5p, hsa-miR-3618, hsa-miR-3619-5p, hsa-miR-3620-3p, hsa-miR-3620-5p, hsa-miR-3621, hsa-miR-3622a-3p, hsa-miR-3622b-3p, hsa-miR-363-3p,
hsa-miR-363-5p, hsa-miR-3646, hsa-miR-3650, hsa-miR-3658, hsa-miR-365a-3p, hsa-miR-3660, hsa-miR-3662, hsa-miR-3663-3p, hsa-miR-3663-5p, hsa-miR-3664-3p, hsa-miR-3664-5p, hsa-miR-3666, hsa-miR-3667-3p, hsa-miR-367-3p, hsa-miR-367-5p, hsa-miR-3672, hsa-miR-3674, hsa-miR-3675-3p, hsa-miR-3678-3p, hsa-miR-3680-3p, hsa-miR-3681-3p, hsa-miR-3686, hsa-miR-3688-3p, hsa-miR-3689a-3p, hsa-miR-3689b-3p,
hsa-miR-3689c, hsa-miR-3689d, hsa-miR-369-3p, hsa-miR-371a-5p, hsa-miR-371b-5p, hsa-miR-372-3p, hsa-miR-372-5p, hsa-miR-373-3p, hsa-miR-373-5p, hsa-miR-374a-5p, hsa-miR-374b-5p, hsa-miR-374c-5p, hsa-miR-375-3p, hsa-miR-377-3p, hsa-miR-377-5p, hsa-miR-378a-5p, hsa-miR-378g, hsa-miR-379-3p, hsa-miR-381-3p, hsa-miR-383-3p, hsa-miR-384, hsa-miR-3907, hsa-miR-3909, hsa-miR-3913-3p, hsa-miR-3913-5p,
hsa-miR-3916, hsa-miR-3919, hsa-miR-3922-3p, hsa-miR-3924, hsa-miR-3925-3p, hsa-miR-3926, hsa-miR-3929, hsa-miR-3934-5p, hsa-miR-3938, hsa-miR-3942-3p, hsa-miR-3973, hsa-miR-3975, hsa-miR-3976, hsa-miR-410-3p, hsa-miR-411-5p, hsa-miR-412-3p, hsa-miR-422a, hsa-miR-424-5p, hsa-miR-425-5p, hsa-miR-4251, hsa-miR-4252, hsa-miR-4257, hsa-miR-4259, hsa-miR-4260, hsa-miR-4262,
hsa-miR-4267, hsa-miR-4270, hsa-miR-4271, hsa-miR-4277, hsa-miR-4278, hsa-miR-4279, hsa-miR-4282, hsa-miR-4284, hsa-miR-4286, hsa-miR-4287, hsa-miR-4289, hsa-miR-4290, hsa-miR-4294, hsa-miR-4295, hsa-miR-4297, hsa-miR-4300, hsa-miR-4301, hsa-miR-4302, hsa-miR-4307, hsa-miR-4309, hsa-miR-431-5p, hsa-miR-4311, hsa-miR-4316, hsa-miR-4319, hsa-miR-4323,
hsa-miR-4324, hsa-miR-4325, hsa-miR-4326, hsa-miR-4329, hsa-miR-4330, hsa-miR-4420, hsa-miR-4421, hsa-miR-4422, hsa-miR-4423-5p, hsa-miR-4428, hsa-miR-4429, hsa-miR-4432, hsa-miR-4433a-3p, hsa-miR-4433b-3p, hsa-miR-4434, hsa-miR-4435, hsa-miR-4436a, hsa-miR-4436b-3p, hsa-miR-4436b-5p, hsa-miR-4437, hsa-miR-4438, hsa-miR-4441, hsa-miR-4442, hsa-miR-4446-3p, hsa-miR-4446-5p,
hsa-miR-4447, hsa-miR-4453, hsa-miR-4455, hsa-miR-4463, hsa-miR-4468, hsa-miR-4469, hsa-miR-4472, hsa-miR-4474-5p, hsa-miR-4476, hsa-miR-4478, hsa-miR-4481, hsa-miR-4485-5p, hsa-miR-4486, hsa-miR-4487, hsa-miR-4491, hsa-miR-4492, hsa-miR-4495, hsa-miR-4498, hsa-miR-4499, hsa-miR-449a, hsa-miR-449b-3p, hsa-miR-449b-5p, hsa-miR-449c-3p, hsa-miR-4503, hsa-miR-4504,
hsa-miR-4505, hsa-miR-450a-1-3p, hsa-miR-450a-2-3p, hsa-miR-450b-5p, hsa-miR-4510, hsa-miR-4511, hsa-miR-4512, hsa-miR-4514, hsa-miR-4516, hsa-miR-4517, hsa-miR-451b, hsa-miR-4522, hsa-miR-4524a-3p, hsa-miR-4524b-3p, hsa-miR-4526, hsa-miR-4530, hsa-miR-4531, hsa-miR-4533, hsa-miR-4536-5p, hsa-miR-4537, hsa-miR-4538, hsa-miR-4539, hsa-miR-454-3p, hsa-miR-454-5p, hsa-miR-455-3p,
hsa-miR-4632-5p, hsa-miR-4633-3p, hsa-miR-4635, hsa-miR-4638-5p, hsa-miR-4640-5p, hsa-miR-4641, hsa-miR-4643, hsa-miR-4644, hsa-miR-4645-5p, hsa-miR-4649-3p, hsa-miR-4649-5p, hsa-miR-4650-5p, hsa-miR-4651, hsa-miR-4656, hsa-miR-4657, hsa-miR-4659a-5p, hsa-miR-4659b-5p, hsa-miR-466, hsa-miR-4662a-3p, hsa-miR-4663, hsa-miR-4665-5p, hsa-miR-4666a-3p, hsa-miR-4667-3p, hsa-miR-4667-5p, hsa-miR-4668-3p,
hsa-miR-4668-5p, hsa-miR-4671-3p, hsa-miR-4673, hsa-miR-4675, hsa-miR-4681, hsa-miR-4682, hsa-miR-4683, hsa-miR-4684-5p, hsa-miR-4685-3p, hsa-miR-4685-5p, hsa-miR-4687-3p, hsa-miR-4688, hsa-miR-4690-3p, hsa-miR-4691-3p, hsa-miR-4691-5p, hsa-miR-4692, hsa-miR-4694-5p, hsa-miR-4695-3p, hsa-miR-4695-5p, hsa-miR-4696, hsa-miR-4697-3p, hsa-miR-4698, hsa-miR-4699-5p, hsa-miR-4700-3p, hsa-miR-4700-5p,
hsa-miR-4701-5p, hsa-miR-4704-3p, hsa-miR-4708-3p, hsa-miR-4709-3p, hsa-miR-4709-5p, hsa-miR-4714-3p, hsa-miR-4715-5p, hsa-miR-4716-3p, hsa-miR-4717-5p, hsa-miR-4721, hsa-miR-4722-3p, hsa-miR-4722-5p, hsa-miR-4723-3p, hsa-miR-4723-5p, hsa-miR-4725-3p, hsa-miR-4725-5p, hsa-miR-4726-5p, hsa-miR-4728-5p, hsa-miR-4731-5p, hsa-miR-4732-3p, hsa-miR-4733-3p, hsa-miR-4734, hsa-miR-4735-3p, hsa-miR-4739, hsa-miR-4740-3p,
hsa-miR-4741, hsa-miR-4742-3p, hsa-miR-4743-3p, hsa-miR-4745-3p, hsa-miR-4745-5p, hsa-miR-4747-5p, hsa-miR-4749-3p, hsa-miR-4750-3p, hsa-miR-4751, hsa-miR-4752, hsa-miR-4753-3p, hsa-miR-4755-5p, hsa-miR-4756-3p, hsa-miR-4756-5p, hsa-miR-4757-5p, hsa-miR-4758-5p, hsa-miR-4760-5p, hsa-miR-4763-3p, hsa-miR-4764-3p, hsa-miR-4767, hsa-miR-4768-3p, hsa-miR-4768-5p, hsa-miR-4771, hsa-miR-4772-3p, hsa-miR-4775,
hsa-miR-4776-3p, hsa-miR-4777-3p, hsa-miR-4778-5p, hsa-miR-4780, hsa-miR-4781-3p, hsa-miR-4782-3p, hsa-miR-4783-5p, hsa-miR-4784, hsa-miR-4785, hsa-miR-4786-3p, hsa-miR-4786-5p, hsa-miR-4789-3p, hsa-miR-4790-3p, hsa-miR-4791, hsa-miR-4793-3p, hsa-miR-4795-5p, hsa-miR-4796-3p, hsa-miR-4802-3p, hsa-miR-4802-5p, hsa-miR-4803, hsa-miR-483-3p, hsa-miR-483-5p, hsa-miR-484, hsa-miR-485-3p, hsa-miR-485-5p,
hsa-miR-486-3p, hsa-miR-487a-3p, hsa-miR-488-5p, hsa-miR-490-3p, hsa-miR-491-5p, hsa-miR-495-3p, hsa-miR-496, hsa-miR-497-5p, hsa-miR-498-5p, hsa-miR-499a-3p, hsa-miR-499b-5p, hsa-miR-5000-3p, hsa-miR-5000-5p, hsa-miR-5001-3p, hsa-miR-5001-5p, hsa-miR-5004-3p, hsa-miR-5006-3p, hsa-miR-5007-3p, hsa-miR-500a-3p, hsa-miR-500b-3p, hsa-miR-501-5p, hsa-miR-5010-3p, hsa-miR-5011-5p, hsa-miR-502-5p, hsa-miR-504-5p,
hsa-miR-506-5p, hsa-miR-507, hsa-miR-508-5p, hsa-miR-5088-3p, hsa-miR-5088-5p, hsa-miR-5089-5p, hsa-miR-509-3p, hsa-miR-5091, hsa-miR-5094, hsa-miR-510-5p, hsa-miR-511-3p, hsa-miR-512-3p, hsa-miR-512-5p, hsa-miR-513a-5p, hsa-miR-515-3p, hsa-miR-517-5p, hsa-miR-5186, hsa-miR-5189-3p, hsa-miR-5189-5p, hsa-miR-518a-5p, hsa-miR-5193, hsa-miR-5196-5p, hsa-miR-5197-3p, hsa-miR-5197-5p, hsa-miR-519a-3p,
hsa-miR-519b-3p, hsa-miR-519c-3p, hsa-miR-519d-3p, hsa-miR-519e-3p, hsa-miR-520a-3p, hsa-miR-520a-5p, hsa-miR-520b-3p, hsa-miR-520c-3p, hsa-miR-520d-3p, hsa-miR-520d-5p, hsa-miR-520e-3p, hsa-miR-520g-3p, hsa-miR-520h, hsa-miR-524-5p, hsa-miR-525-5p, hsa-miR-526b-3p, hsa-miR-527, hsa-miR-539-3p, hsa-miR-539-5p, hsa-miR-542-3p, hsa-miR-543, hsa-miR-544a, hsa-miR-548a-3p, hsa-miR-548a-5p, hsa-miR-548ab,
hsa-miR-548ac, hsa-miR-548ad-5p, hsa-miR-548ae-3p, hsa-miR-548ae-5p, hsa-miR-548ah-3p, hsa-miR-548ah-5p, hsa-miR-548aj-3p, hsa-miR-548aj-5p, hsa-miR-548ak, hsa-miR-548am-3p, hsa-miR-548am-5p, hsa-miR-548ap-5p, hsa-miR-548aq-3p, hsa-miR-548aq-5p, hsa-miR-548ar-3p, hsa-miR-548ar-5p, hsa-miR-548as-5p, hsa-miR-548at-5p, hsa-miR-548au-5p, hsa-miR-548av-3p, hsa-miR-548av-5p, hsa-miR-548aw, hsa-miR-548ay-5p, hsa-miR-548az-3p, hsa-miR-548az-5p,
hsa-miR-548b-3p, hsa-miR-548b-5p, hsa-miR-548bb-3p, hsa-miR-548bb-5p, hsa-miR-548c-3p, hsa-miR-548c-5p, hsa-miR-548d-3p, hsa-miR-548d-5p, hsa-miR-548e-3p, hsa-miR-548f-3p, hsa-miR-548f-5p, hsa-miR-548g-5p, hsa-miR-548h-3p, hsa-miR-548h-5p, hsa-miR-548i, hsa-miR-548j-3p, hsa-miR-548j-5p, hsa-miR-548k, hsa-miR-548l, hsa-miR-548o-3p, hsa-miR-548o-5p, hsa-miR-548p, hsa-miR-548q, hsa-miR-548s, hsa-miR-548t-5p,
hsa-miR-548u, hsa-miR-548w, hsa-miR-548x-3p, hsa-miR-548x-5p, hsa-miR-548y, hsa-miR-548z, hsa-miR-552-3p, hsa-miR-556-5p, hsa-miR-557, hsa-miR-5571-3p, hsa-miR-5571-5p, hsa-miR-5572, hsa-miR-5579-5p, hsa-miR-558, hsa-miR-5580-3p, hsa-miR-5581-5p, hsa-miR-5582-5p, hsa-miR-5583-3p, hsa-miR-5583-5p, hsa-miR-5586-3p, hsa-miR-5589-3p, hsa-miR-5589-5p, hsa-miR-559, hsa-miR-5590-5p, hsa-miR-5591-5p,
hsa-miR-564, hsa-miR-5680, hsa-miR-5681a, hsa-miR-5681b, hsa-miR-5682, hsa-miR-5683, hsa-miR-5685, hsa-miR-5688, hsa-miR-5690, hsa-miR-5691, hsa-miR-5692a, hsa-miR-5692b, hsa-miR-5692c, hsa-miR-5693, hsa-miR-5694, hsa-miR-5698, hsa-miR-5699-3p, hsa-miR-5699-5p, hsa-miR-5703, hsa-miR-5704, hsa-miR-5739, hsa-miR-574-5p, hsa-miR-5787, hsa-miR-584-3p, hsa-miR-588,
hsa-miR-589-3p, hsa-miR-593-3p, hsa-miR-596, hsa-miR-600, hsa-miR-601, hsa-miR-603, hsa-miR-605-3p, hsa-miR-605-5p, hsa-miR-6072, hsa-miR-6077, hsa-miR-608, hsa-miR-6080, hsa-miR-6083, hsa-miR-6085, hsa-miR-6086, hsa-miR-6089, hsa-miR-612, hsa-miR-6125, hsa-miR-6127, hsa-miR-6129, hsa-miR-613, hsa-miR-6130, hsa-miR-6131, hsa-miR-6133, hsa-miR-6134,
hsa-miR-615-3p, hsa-miR-616-5p, hsa-miR-6165, hsa-miR-618, hsa-miR-619-5p, hsa-miR-620, hsa-miR-621, hsa-miR-622, hsa-miR-623, hsa-miR-624-3p, hsa-miR-624-5p, hsa-miR-625-3p, hsa-miR-627-3p, hsa-miR-627-5p, hsa-miR-629-5p, hsa-miR-633, hsa-miR-634, hsa-miR-640, hsa-miR-641, hsa-miR-642a-3p, hsa-miR-642a-5p, hsa-miR-642b-3p, hsa-miR-644a, hsa-miR-645, hsa-miR-646,
hsa-miR-649, hsa-miR-6499-3p, hsa-miR-6499-5p, hsa-miR-650, hsa-miR-6500-3p, hsa-miR-6500-5p, hsa-miR-6501-3p, hsa-miR-6501-5p, hsa-miR-6504-3p, hsa-miR-6506-5p, hsa-miR-6508-3p, hsa-miR-6508-5p, hsa-miR-6509-3p, hsa-miR-651-3p, hsa-miR-6510-3p, hsa-miR-6510-5p, hsa-miR-6511a-5p, hsa-miR-6511b-5p, hsa-miR-6512-3p, hsa-miR-6513-5p, hsa-miR-6514-3p, hsa-miR-6515-3p, hsa-miR-6515-5p, hsa-miR-6516-3p, hsa-miR-6516-5p,
hsa-miR-653-3p, hsa-miR-654-3p, hsa-miR-655-3p, hsa-miR-656-3p, hsa-miR-658, hsa-miR-660-3p, hsa-miR-661, hsa-miR-665, hsa-miR-670-3p, hsa-miR-670-5p, hsa-miR-6716-5p, hsa-miR-6717-5p, hsa-miR-6719-3p, hsa-miR-6720-3p, hsa-miR-6720-5p, hsa-miR-6721-5p, hsa-miR-6722-3p, hsa-miR-6722-5p, hsa-miR-6726-5p, hsa-miR-6727-3p, hsa-miR-6729-3p, hsa-miR-6729-5p, hsa-miR-6730-3p, hsa-miR-6732-3p, hsa-miR-6732-5p,
hsa-miR-6733-5p, hsa-miR-6734-3p, hsa-miR-6735-5p, hsa-miR-6736-3p, hsa-miR-6738-3p, hsa-miR-6739-5p, hsa-miR-6740-3p, hsa-miR-6741-3p, hsa-miR-6741-5p, hsa-miR-6742-3p, hsa-miR-6742-5p, hsa-miR-6743-5p, hsa-miR-6744-3p, hsa-miR-6745, hsa-miR-6746-5p, hsa-miR-6747-3p, hsa-miR-6748-5p, hsa-miR-6749-3p, hsa-miR-6751-5p, hsa-miR-6752-5p, hsa-miR-6753-5p, hsa-miR-6754-3p, hsa-miR-6754-5p, hsa-miR-6756-3p, hsa-miR-6756-5p,
hsa-miR-6758-5p, hsa-miR-6759-5p, hsa-miR-676-3p, hsa-miR-6760-3p, hsa-miR-6761-5p, hsa-miR-6762-5p, hsa-miR-6763-5p, hsa-miR-6764-5p, hsa-miR-6765-3p, hsa-miR-6766-3p, hsa-miR-6766-5p, hsa-miR-6768-3p, hsa-miR-6768-5p, hsa-miR-6769b-3p, hsa-miR-6771-3p, hsa-miR-6771-5p, hsa-miR-6776-5p, hsa-miR-6777-3p, hsa-miR-6778-3p, hsa-miR-6779-5p, hsa-miR-6780a-3p, hsa-miR-6780a-5p, hsa-miR-6780b-3p, hsa-miR-6780b-5p, hsa-miR-6782-3p,
hsa-miR-6782-5p, hsa-miR-6783-3p, hsa-miR-6784-3p, hsa-miR-6785-5p, hsa-miR-6788-5p, hsa-miR-6789-5p, hsa-miR-6790-3p, hsa-miR-6791-3p, hsa-miR-6792-3p, hsa-miR-6792-5p, hsa-miR-6793-5p, hsa-miR-6794-5p, hsa-miR-6795-3p, hsa-miR-6795-5p, hsa-miR-6796-5p, hsa-miR-6797-5p, hsa-miR-6798-5p, hsa-miR-6799-5p, hsa-miR-6801-3p, hsa-miR-6802-3p, hsa-miR-6803-5p, hsa-miR-6805-3p, hsa-miR-6806-5p, hsa-miR-6807-5p, hsa-miR-6808-5p,
hsa-miR-6809-3p, hsa-miR-6810-3p, hsa-miR-6811-3p, hsa-miR-6811-5p, hsa-miR-6813-5p, hsa-miR-6814-5p, hsa-miR-6817-3p, hsa-miR-6818-3p, hsa-miR-6821-3p, hsa-miR-6823-5p, hsa-miR-6824-5p, hsa-miR-6825-5p, hsa-miR-6826-3p, hsa-miR-6829-3p, hsa-miR-6829-5p, hsa-miR-6832-3p, hsa-miR-6832-5p, hsa-miR-6833-3p, hsa-miR-6833-5p, hsa-miR-6836-3p, hsa-miR-6837-5p, hsa-miR-6838-5p, hsa-miR-6840-3p, hsa-miR-6842-5p, hsa-miR-6843-3p,
hsa-miR-6845-3p, hsa-miR-6845-5p, hsa-miR-6846-5p, hsa-miR-6847-3p, hsa-miR-6847-5p, hsa-miR-6848-3p, hsa-miR-6848-5p, hsa-miR-6849-3p, hsa-miR-6851-5p, hsa-miR-6852-3p, hsa-miR-6852-5p, hsa-miR-6856-5p, hsa-miR-6859-3p, hsa-miR-6859-5p, hsa-miR-6860, hsa-miR-6861-3p, hsa-miR-6862-3p, hsa-miR-6864-3p, hsa-miR-6864-5p, hsa-miR-6865-3p, hsa-miR-6866-5p, hsa-miR-6867-3p, hsa-miR-6867-5p, hsa-miR-6868-3p, hsa-miR-6869-5p,
hsa-miR-6870-3p, hsa-miR-6870-5p, hsa-miR-6871-3p, hsa-miR-6873-3p, hsa-miR-6873-5p, hsa-miR-6874-5p, hsa-miR-6875-3p, hsa-miR-6875-5p, hsa-miR-6876-5p, hsa-miR-6878-3p, hsa-miR-6879-5p, hsa-miR-6880-5p, hsa-miR-6881-3p, hsa-miR-6882-5p, hsa-miR-6883-3p, hsa-miR-6883-5p, hsa-miR-6884-5p, hsa-miR-6885-3p, hsa-miR-6885-5p, hsa-miR-6886-3p, hsa-miR-6887-3p, hsa-miR-6887-5p, hsa-miR-6888-3p, hsa-miR-6888-5p, hsa-miR-6890-3p,
hsa-miR-6891-3p, hsa-miR-6893-5p, hsa-miR-6894-5p, hsa-miR-6895-3p, hsa-miR-6895-5p, hsa-miR-7-1-3p, hsa-miR-7-2-3p, hsa-miR-7-5p, hsa-miR-7106-5p, hsa-miR-7107-5p, hsa-miR-7109-3p, hsa-miR-7109-5p, hsa-miR-7110-3p, hsa-miR-7110-5p, hsa-miR-7111-3p, hsa-miR-7111-5p, hsa-miR-7112-5p, hsa-miR-7113-3p, hsa-miR-7113-5p, hsa-miR-7151-3p, hsa-miR-7151-5p, hsa-miR-7152-5p, hsa-miR-7154-3p, hsa-miR-7156-3p, hsa-miR-7160-3p,
hsa-miR-7160-5p, hsa-miR-7161-5p, hsa-miR-744-3p, hsa-miR-744-5p, hsa-miR-758-3p, hsa-miR-759, hsa-miR-761, hsa-miR-762, hsa-miR-764, hsa-miR-765, hsa-miR-766-3p, hsa-miR-766-5p, hsa-miR-767-5p, hsa-miR-769-5p, hsa-miR-7703, hsa-miR-7704, hsa-miR-7843-3p, hsa-miR-7843-5p, hsa-miR-7844-5p, hsa-miR-7845-5p, hsa-miR-7847-3p, hsa-miR-7848-3p, hsa-miR-7851-3p, hsa-miR-7854-3p, hsa-miR-7975,
hsa-miR-7977, hsa-miR-7978, hsa-miR-802, hsa-miR-8053, hsa-miR-8054, hsa-miR-8061, hsa-miR-8064, hsa-miR-8067, hsa-miR-8068, hsa-miR-8071, hsa-miR-8073, hsa-miR-8076, hsa-miR-8077, hsa-miR-8080, hsa-miR-8081, hsa-miR-8086, hsa-miR-8089, hsa-miR-8485, hsa-miR-873-5p, hsa-miR-874-5p, hsa-miR-875-5p, hsa-miR-876-5p, hsa-miR-877-3p, hsa-miR-877-5p, hsa-miR-885-3p,
hsa-miR-885-5p, hsa-miR-887-5p, hsa-miR-888-3p, hsa-miR-889-3p, hsa-miR-891a-3p, hsa-miR-892c-5p, hsa-miR-9-5p, hsa-miR-920, hsa-miR-922, hsa-miR-924, hsa-miR-92a-2-5p, hsa-miR-92a-3p, hsa-miR-92b-3p, hsa-miR-92b-5p, hsa-miR-93-5p, hsa-miR-937-5p, hsa-miR-938, hsa-miR-939-3p, hsa-miR-939-5p, hsa-miR-940, hsa-miR-942-5p, hsa-miR-9500, hsa-miR-96-5p, hsa-miR-98-3p, hsa-miR-98-5p,
hsa-miR-99a-3p, hsa-miR-99b-3p
